phosphatidylinositol-4,5-bisphosphate binding
Canis lupus familiaris, Gene Ontology annotations

Binding to phosphatidylinositol-4,5-bisphosphate, a derivative of phosphatidylinositol in which the inositol ring is phosphorylated at the 4' and 5' positions.

Identifier: GO:0005546
Synonyms: 1-phosphatidyl-1D-myo-inositol 4,5-bisphosphate binding; phosphatidylinositol 4,5-bisphosphate binding; PtdIns(4,5)P2 binding
Parent terms: is a phosphatidylinositol phosphate binding; is a phosphatidylinositol bisphosphate binding
Aspect: molecular function
Evidence codes: IBA biological aspect of ancestor; IEA electronic annotation; ISS sequence or structural similarity

Genes annotated directly (3):
- FCHSD1 (FCH and double SH3 domains 1): enables, IBA
- FCHSD2 (FCH and double SH3 domains 2): enables, IBA
- KCNJ2 (potassium inwardly rectifying channel subfamily J member 2): enables, ISS

Genes annotated directly: enables, IEA (36):
- A0A8I3NEP4
- ACTN2 (actinin alpha 2)
- AMER1 (APC membrane recruitment protein 1)
- AMER2 (APC membrane recruitment protein 2)
- AMER3 (APC membrane recruitment protein 3)
- CAPG (capping actin protein, gelsolin like)
- CGAS (cyclic GMP-AMP synthase)
- EXOC7 (exocyst complex component 7)
- FCHO2 (FCH and mu domain containing endocytic adaptor 2)
- GRAMD2A (GRAM domain containing 2A)
- GSDME (gasdermin E)
- GSN (gelsolin)
- HIP1R (huntingtin interacting protein 1 related)
- JPH2 (junctophilin 2)
- KCNJ1 (potassium inwardly rectifying channel subfamily J member 1)
- KCNQ1 (potassium voltage-gated channel subfamily Q member 1)
- KRIT1 (KRIT1 ankyrin repeat containing)
- LDLRAP1 (low density lipoprotein receptor adaptor protein 1)
- MAPKAP1 (MAPK associated protein 1)
- MTSS2 (MTSS I-BAR domain containing 2)
- MYO1G (myosin IG)
- PHLDA3 (pleckstrin homology like domain family A member 3)
- PICALM (phosphatidylinositol binding clathrin assembly protein)
- PLA2G4E (phospholipase A2 group IVE)
- QTRT1 (queuine tRNA-ribosyltransferase catalytic subunit 1)
- RAB35 (RAB35, member RAS oncogene family)
- RAG2 (recombination activating 2)
- RS1 (retinoschisin 1)
- SDCBP2 (syndecan binding protein 2)
- SNX18 (sorting nexin 18)
- SNX20 (sorting nexin 20)
- SNX21 (sorting nexin family member 21)
- STXBP6 (syntaxin binding protein 6)
- TULP1 (TUB like protein 1)
- TWF2 (twinfilin actin binding protein 2)
- VILL (villin like)

Genes annotated directly: enables, IBA; IEA (13):
EXOC1, FRMPD4, PLEKHA4, SNAP91, FLII, VIL1, SVIL, SESTD1, AVIL, GSDMA, GSDMC, SCIN, GSDMD
